microtubule lateral binding (GO:0099609)
Homo sapiens, miEAA, GO Annotations indirect mature

microRNAs (23):
- hsa-miR-3157-3p
- hsa-miR-1915-5p
- hsa-miR-6741-5p
- hsa-miR-4772-3p
- hsa-miR-8063
- hsa-miR-4312
- hsa-miR-2276-3p
- hsa-miR-34c-5p
- hsa-miR-527
- hsa-miR-6503-5p
- hsa-miR-938
- hsa-miR-548s
- hsa-miR-4796-3p
- hsa-miR-548q
- hsa-miR-518a-5p
- hsa-miR-6886-3p
- hsa-miR-4793-5p
- hsa-miR-3677-5p
- hsa-miR-3926
- hsa-miR-520g-3p
- hsa-miR-874-3p
- hsa-miR-4527
- hsa-miR-520h
